Organism: Homo sapiens
Source: Harmonizome dataset GO Biological Process Annotations
Set type: biological process
Association: gene-biological process associations from curated gene annotations
Measurement: association by literature curation

Genes (9):
- ASXL2 (ASXL transcriptional regulator 2)
- EED (embryonic ectoderm development)
- GATA3 (GATA binding protein 3)
- MACROH2A1 (macroH2A.1 histone)
- MTF2 (metal response element binding transcription factor 2)
- OGT (O-linked N-acetylglucosamine (GlcNAc) transferase)
- PHF1 (PHD finger protein 1)
- PHF19 (PHD finger protein 19)
- SUPT6H (SPT6 homolog, histone chaperone and transcription elongation factor)

Gene list: regulation of histone h3-k27 methylation
Any process that modulates the rate, frequency, or extent of histone H3-K27 methylation. Histone H3-K27 methylation is the modification of histone H3 by addition of a methyl group to lysine at position 27 of the histone. (Gene Ontology, GO_0061085)
Link: http://amigo.geneontology.org/amigo/term/GO:0061085
